GO term: transcription regulator complex
Species: Caenorhabditis elegans
Database: Gene Ontology annotations
Description: A protein complex that is capable of associating with DNA by direct binding, or via other DNA-binding proteins or complexes, and regulating transcription.
Identifier: GO:0005667
Parent terms: is a protein-containing complex
Child terms with annotated genes: RNA polymerase I transcription regulator complex (2); NuRD complex (11); transcription repressor complex (17); snRNA-activating protein complex (8); RNA polymerase II transcription regulator complex (94); RNA polymerase III transcription regulator complex (5)
Aspect: cellular component
Evidence codes: IBA biological aspect of ancestor; IEA electronic annotation; IMP mutant phenotype; IPI physical interaction; ISS sequence or structural similarity; NAS non-traceable author statement

Genes annotated directly (12):
- tbx-7 (Putative T-box protein 7): part of, ISS PMID:7774921
- myrf-1 (Myelin regulatory factor homolog 1, N-terminal): part of, NAS PMID:28441531
- dve-1 (Homeobox protein dve-1): part of, IPI with ubl-5 PMID:17925224
- tbx-2 (T-box protein 2): part of, ISS PMID:7774921
- hel-1 (Spliceosome RNA helicase DDX39B homolog): part of, IPI with daf-16 PMID:26195740
- myrf-2 (Myelin regulatory factor homolog 2, N-terminal): part of, NAS PMID:28441531
- mxl-1 (Max-like protein 1): part of, IPI with mdl-1 PMID:9764821
- ubl-5 (Ubiquitin-like protein 5): part of, IPI with dve-1 PMID:17925224
- tbx-8 (T-box transcription factor tbx-8): part of, ISS PMID:7774921
- mdl-1 (Mad-like protein 1): part of, IPI with mxl-1 PMID:9764821
- tbx-9 (T-box transcription factor tbx-9): part of, ISS PMID:7774921
- hcf-1 (Host cell factor homolog hcf-1): part of, IMP PMID:11711630

Genes annotated directly: part of, IEA (11):
efl-1, daf-8, sma-3, efl-3, tag-68, dpl-1, efl-2, sma-4, sma-2, daf-3, aha-1

Genes annotated directly: part of, IBA (35):
- C06A6.2 (MADF domain-containing protein;WH2 domain-containing protein)
- cbp-1 (Protein cbp-1)
- ceh-32 (Homeobox protein ceh-32)
- ceh-33 (Homeobox protein ceh-33)
- ceh-34 (Homeobox protein ceh-34)
- ceh-74 (Homeobox domain-containing protein)
- ceh-88 (Homeobox domain-containing protein)
- cky-1 (PAS domain-containing protein cky-1)
- crh-1 (CREB homolog crh-1)
- dac-1 (Dachshund homolog dac-1)
- daf-5 (Ski protein homolog)
- egl-44 (TEA domain-containing protein;Transcription enhancer factor-like protein egl-44)
- F28F8.7 (ELM2 domain-containing protein)
- hif-1 (Hypoxia-inducible factor 1;PAS domain-containing protein)
- jun-1 (BZIP domain-containing protein;Transcription factor jun-1)
- ldb-1 (LIM domain-binding protein 1;LIM interaction domain-containing protein)
- lin-35 (Retinoblastoma-like protein homolog lin-35)
- madf-10 (MADF domain-containing protein)
- madf-11 (MADF domain-containing protein)
- madf-2 (MADF domain-containing protein)
- madf-3 (Alcohol dehydrogenase transcription factor myb/sant-like protein)
- madf-4 (MADF domain-containing protein)
- madf-5 (Alcohol dehydrogenase transcription factor myb/sant-like protein)
- madf-8 (MADF domain-containing protein)
- madf-9 (MADF domain-containing protein)
- nhr-6 (Nuclear hormone receptor family member nhr-6)
- rcor-1 (REST corepressor rcor-1)
- saeg-1 (Suppressor of activated egl-4 protein 1)
- spr-1 (REST corepressor spr-1)
- sur-2 (Mediator of RNA polymerase II transcription subunit 23)
- T13F2.2 (Putative RNA polymerase II transcriptional coactivator)
- unc-37 (Transcription factor unc-37)
- unc-39 (Homeobox protein unc-39)
- Y105C5A.1 (ELM2 domain-containing protein)
- ztf-17 (Zinc finger transcription factor family protein 17)

Further genes annotated to more specific terms (116):
arid-1, B0336.13, brf-1, bro-1, cdk-7, cebp-1, cec-10, ceh-18, ceh-20, ceh-6, cep-1, chd-3, cyh-1, daf-14, dcp-66, drap-1, dro-1, egl-27, egl-46, ets-4, F23H11.2, fos-1, glp-1, gtf-2A2, gtf-2E1,
gtf-2E2, gtf-2F1, gtf-2F2, gtf-2H1, gtf-2H2C, gtf-2H3, gtf-2H4, gtf-2H5, hda-1, hda-2, hda-3, hlh-14, hlh-2, hlh-3, hlh-4, lag-1, let-418, let-49, lin-1, lin-12, lin-37, lin-40, lin-52, lin-53, lin-54,
lin-9, mab-5, mdt-17, mdt-18, mdt-20, mdt-31, mdt-4, mdt-6, mdt-8, mec-3, mnat-1, mxl-3, nfya-1, nfya-2, nfyb-1, nfyc-1, nhr-25, nhr-258, nhr-3, nhr-38, pop-1, pqn-51, prmt-5, pygo-1, rad-54.L2,
rba-1, rgr-1, rnt-1, sel-8, sna-1, snpc-1.1, snpc-1.2, snpc-1.3, snpc-1.4, snpc-3.1, snpc-3.2, snpc-3.4, snpc-4, T24G10.2, taf-1, taf-10, taf-11.1, taf-11.2, taf-11.3, taf-12, taf-13, taf-2, taf-3, taf-4, taf-5,
taf-6.1, taf-6.2, taf-7.1, taf-7.2, taf-8, taf-9, tbp-1, tftc-1, tftc-3, tftc-5, unc-55, unc-86, vep-1, xpb-1, Y54E2A.8, yap-1
